GO term: CD4-positive, alpha-beta T cell differentiation
Species: Bos taurus
Database: Gene Ontology annotations
Description: The process in which a relatively unspecialized T cell acquires specialized features of a mature CD4-positive, alpha-beta T cell.
Identifier: GO:0043367
Synonyms: CD4-positive, alpha beta T cell differentiation; CD4-positive, alpha-beta T lymphocyte differentiation; CD4-positive, alpha-beta T-cell differentiation; CD4-positive, alpha-beta T-lymphocyte differentiation
Parent terms: is a CD4-positive, alpha-beta T cell activation; is a alpha-beta T cell differentiation
Child terms with annotated genes: T-helper cell differentiation (21); CD4-positive, alpha-beta T cell lineage commitment (8)
Aspect: biological process
Evidence codes: IEA electronic annotation; ISS sequence or structural similarity

Genes annotated directly (1):
- RSAD2 (radical S-adenosyl methionine domain containing 2): involved in, ISS; IEA

Further genes annotated to more specific terms (22):
- ASCL2 (achaete-scute family bHLH transcription factor 2)
- BATF (basic leucine zipper ATF-like transcription factor)
- CTSV (cathepsin V)
- GPR183 (G protein-coupled receptor 183)
- ICOS (inducible T cell costimulator)
- IL10 (interleukin 10)
- IL12A (interleukin 12A)
- IL12B (interleukin 12B)
- IL21 (interleukin 21)
- IL6 (interleukin 6)
- IRF4 (interferon regulatory factor 4)
- KMT2A (lysine methyltransferase 2A)
- LY9 (lymphocyte antigen 9)
- MTOR (mechanistic target of rapamycin kinase)
- MYB (MYB proto-oncogene, transcription factor)
- NFKBIZ (NFKB inhibitor zeta)
- PDP2 (pyruvate dehydrogenase phosphatase catalytic subunit 2)
- SEMA4A (semaphorin 4A)
- STAT3 (signal transducer and activator of transcription 3)
- TBK1 (TANK binding kinase 1)
- TBX21 (T-box transcription factor 21)
- TMEM98 (transmembrane protein 98)
